Compound: SK&F-89626
Species: Homo sapiens
Database: Probes & Drugs

Targets (10):
- ALOX15 (arachidonate 15-lipoxygenase): biochemical pActivity 6.6
- CHRM1 (cholinergic receptor muscarinic 1): biochemical pActivity 4.55
- CYP3A4 (cytochrome P450 family 3 subfamily A member 4): biochemical pActivity 4.8
- DRD1 (dopamine receptor D1): biochemical pActivity 6.54
- DRD2 (dopamine receptor D2): biochemical pActivity 6.54
- HSD17B10 (hydroxysteroid 17-beta dehydrogenase 10): biochemical pActivity 5.75
- MAPK1 (mitogen-activated protein kinase 1): biochemical pActivity 4.4
- NFKB1 (nuclear factor kappa B subunit 1): biochemical pActivity 6.0
- THPO (thrombopoietin): biochemical pActivity 4.9
- TSHR (thyroid stimulating hormone receptor): biochemical pActivity 4.5
